Organism: Homo sapiens
Source: Enrichr library PFOCR Pathways 2023
Set type: genes read from a pathway figure of a published paper
Resource: https://pfocr.wikipathways.org/

Genes (9):
DLG5, LLGL1, LLGL2, MARK1, MARK2, MARK3, MARK4, PATJ, SET

Gene list: PMC7035994 F1
Study: PMC7035994
